Organism: Nakaseomyces glabratus CBS 138
Source: Gene Ontology annotations
Aspect: molecular function
Evidence codes: IEA electronic annotation

Genes annotated directly (1):
- CAGL0M06765g: enables, IEA

GO term: inositol-1-diphosphate-2,3,4,5,6-pentakisphosphate diphosphatase activity
Catalysis of the reaction: 1-diphospho-1D-myo-inositol 2,3,4,5,6-pentakisphosphate + H2O = 1D-myo-inositol 1,2,3,4,5,6-hexakisphosphate + phosphate + 2 H+.
Identifier: GO:0052843
Synonyms: inositol 1-diphosphate 2,3,4,5,6-pentakisphosphate 1-diphosphatase activity; inositol 1-pyrophosphate 2,3,4,5,6-pentakisphosphate 1-pyrophosphatase activity
Parent terms: is a inositol diphosphate pentakisphosphate diphosphatase activity
